# SIAE

Organism: Homo sapiens
Source: miEAA, NPInter mature

microRNAs (8):
hsa-miR-1206, hsa-miR-124-3p, hsa-miR-1281, hsa-miR-367-3p, hsa-miR-4324, hsa-miR-4328, hsa-miR-570-3p, hsa-miR-744-3p
